# Porcine Reproductive and Respiratory Syndrome

Organism: Homo sapiens
Source: Rat Genome Database disease ontology annotations
Evidence codes: ISO sequence orthology

A syndrome characterized by outbreaks of late term abortions, high numbers of stillbirths and mummified or weak newborn piglets, and respiratory disease in young unweaned and weaned pigs. It is caused by PORCINE RESPIRATORY AND REPRODUCTIVE SYNDROME VIRUS. (Radostits et al., Veterinary Medicine, 8th ed, p1048)

Genes annotated directly (2):
- IRAK3 (interleukin 1 receptor associated kinase 3): ISO PMID:26022073
- CD163 (CD163 molecule): ameliorates, ISO PMID:30745836 | susceptibility, ISO PMID:27847356

Identifier: DOID:9000684
Synonyms: Blue Eared Pig Disease; Mystery Swine Disease; Porcine Epidemic Abortion and Respiratory Syndrome; PRRS; Swine Infertility and Respiratory Syndrome
Parent terms: is a syndrome; is a Arterivirus Infections; is a Swine Diseases
